Set: NFE2
Species: Homo sapiens
Database: Enrichr library Transcription Factor PPIs
Set type: proteins that physically interact with the named protein or belong to its complex

Genes (77):
- SCAND1 (SCAN domain containing 1)
- ITCH (itchy E3 ubiquitin protein ligase)
- NEDD4 (NEDD4 E3 ubiquitin protein ligase)
- CSDC2 (cold shock domain containing C2)
- WWP1 (WW domain containing E3 ubiquitin protein ligase 1)
- FOXN2 (forkhead box N2)
- WDR5 (WD repeat domain 5)
- CARF (calcium responsive transcription factor)
- HMGN1 (high mobility group nucleosome binding domain 1)
- CHD4 (chromodomain helicase DNA binding protein 4)
- MYBBP1A (MYB binding protein 1a)
- ASH2L (ASH2 like, histone lysine methyltransferase complex subunit)
- CREBBP (CREB binding lysine acetyltransferase)
- H3-3A (H3.3 histone A)
- MAPK9 (mitogen-activated protein kinase 9)
- PEX14 (peroxisomal biogenesis factor 14)
- MAFF (MAF bZIP transcription factor F)
- GTF2E1 (general transcription factor IIE subunit 1)
- SUPT4H1 (SPT4 homolog, DSIF elongation factor subunit)
- ZSCAN2 (zinc finger and SCAN domain containing 2)
- ANKRD49 (ankyrin repeat domain 49)
- IKBKG (inhibitor of nuclear factor kappa B kinase regulatory subunit gamma)
- E4F1 (E4F transcription factor 1)
- GTF2H2 (general transcription factor IIH subunit 2)
- KDM5C (lysine demethylase 5C)
- POLR2D (RNA polymerase II subunit D)
- HOXA4 (homeobox A4)
- CIITA (class II major histocompatibility complex transactivator)
- MED21 (mediator complex subunit 21)
- HCLS1 (hematopoietic cell-specific Lyn substrate 1)
- HIF1AN (hypoxia inducible factor 1 subunit alpha inhibitor)
- SIRT1 (sirtuin 1)
- SMARCE1 (SWI/SNF related BAF chromatin remodeling complex subunit E1)
- ORC2 (origin recognition complex subunit 2)
- UBP1 (upstream binding protein 1)
- NFE2L2 (NFE2 like bZIP transcription factor 2)
- GTF2E2 (general transcription factor IIE subunit 2)
- KDM4B (lysine demethylase 4B)
- MAPK8 (mitogen-activated protein kinase 8)
- YAP1 (Yes1 associated transcriptional regulator)
- AEBP1 (AE binding protein 1)
- MAFG (MAF bZIP transcription factor G)
- PSMD4 (proteasome 26S subunit ubiquitin receptor, non-ATPase 4)
- MEN1 (menin 1)
- TXN (thioredoxin)
- ASB1 (ankyrin repeat and SOCS box containing 1)
- ERCC8 (ERCC excision repair 8, CSA ubiquitin ligase complex subunit)
- ASH1L (ASH1 like histone lysine methyltransferase)
- DLX5 (distal-less homeobox 5)
- SSX5 (SSX family member 5)
- ZDHHC6 (zDHHC palmitoyltransferase 6)
- CREB3L1 (cAMP responsive element binding protein 3 like 1)
- PDLIM4 (PDZ and LIM domain 4)
- DLG4 (discs large MAGUK scaffold protein 4)
- CSDE1 (cold shock domain containing E1)
- SIRT2 (sirtuin 2)
- RBBP5 (RB binding protein 5, histone lysine methyltransferase complex subunit)
- PRKACA (protein kinase cAMP-activated catalytic subunit alpha)
- POLR2B (RNA polymerase II subunit B)
- RNF14 (ring finger protein 14)
- SNAI1 (snail family transcriptional repressor 1)
- TIAL1 (TIA1 cytotoxic granule associated RNA binding protein like 1)
- ELF5 (E74 like ETS transcription factor 5)
- PHYHIP (phytanoyl-CoA 2-hydroxylase interacting protein)
- KDM5D (lysine demethylase 5D)
- PLRG1 (pleiotropic regulator 1)
- ASB12 (ankyrin repeat and SOCS box containing 12)
- TRIP4 (thyroid hormone receptor interactor 4)
- MMS19 (MMS19 cytosolic iron-sulfur assembly component)
- TSG101 (tumor susceptibility 101)
- HOXB4 (homeobox B4)
- DPF2 (double PHD fingers 2)
- PBX4 (PBX homeobox 4)
- MAFK (MAF bZIP transcription factor K)
- KAT2B (lysine acetyltransferase 2B)
- TLE6 (TLE family member 6, subcortical maternal complex member)
- PER1 (period circadian regulator 1)
